increased sebum secretion
Mus musculus, Mouse Genome Informatics, Mammalian Phenotype annotations of single-gene genotypes

increased production and/or release of the lipid-rich substance that is produced by the sebaceous glands, acts to lubricate and waterproof the skin and hair of mammals, and provides antibacterial activity; sebum is released by disintegrating sebocytes that are continuously replaced from progenitors in the periphery of the sebaceous gland; its composition varies across species

Identifier: MP:0013373
Synonyms: excessive sebum production; increased sebum production
Parent terms: is a abnormal sebaceous gland physiology

Genes whose perturbation gives this phenotype (4):
- Bmal1 (basic helix-loop-helix ARNT like 1): Bmal1<tm1.2Shbi>/Bmal1<tm1.2Shbi> PMID:21966465
- Krt10 (keratin 10): Krt10<tm2Tmm>/Krt10<tm2Tmm> PMID:15679119
- Mpzl3 (myelin protein zero-like 3): Mpzl3<tm1(KOMP)Mbp>/Mpzl3<tm1(KOMP)Mbp> PMID:24531688
- Zdhhc21 (zinc finger, DHHC domain containing 21): Zdhhc21<dep>/Zdhhc21<dep> PMID:19956733
